Brome streak virus (strain 11-Cal): curated Gene Ontology annotations
Source: UniProt-GOA
Evidence codes: ISS sequence or structural similarity

host cell cytoplasmic vesicle (cellular component, GO:0044161)
- Q65730 (Genome polyprotein): located in, ISS
